GO term: translocon complex
Species: Aspergillus nidulans FGSC A4
Database: Gene Ontology annotations
Description: A protein complex that constitutes a specific site of protein translocation across the endoplasmic reticulum, which involves the signal recognition particle receptor. The complex contains a core heterotrimer of alpha, beta and gamma subunits, and may contain additional proteins.
Identifier: GO:0071256
Parent terms: is a membrane protein complex; is a endoplasmic reticulum protein-containing complex; part of rough endoplasmic reticulum membrane
Child terms with annotated genes: Sec61 translocon complex (2); Ssh1 translocon complex (1)
Aspect: cellular component
Evidence codes: IEA electronic annotation

Genes annotated directly (1):
- ANIA_07721 (translocon subunit SEC61): part of, IEA

Further genes annotated to more specific terms (2):
ANIA_00417, ANIA_04589
